Structure: ABarappapap
Species: Caenorhabditis elegans
Database: WormBase anatomy annotations
Description: embryonic cell
Identifier: WBbt:0006369
Parent terms: is a embryonic cell

Genes expressed here (3):
- egl-18 (Putative transcription factor egl-18): WBPaper00004833
- elt-6 (Transcription factor elt-6): WBPaper00004833
- hcp-3 (Histone H3-like centromeric protein hcp-3): uncertain, WBPaper00005281
